Gene set: inclusions
Species: Homo sapiens
Database: Harmonizome dataset GeneRIF Biological Term Annotations
Set type: biological term
Association: gene-biological term associations from literature-supported statements describing functions of genes
Measurement: association by literature curation

Genes (103):
ACTA1, TBP, TFAM, PCSK1N, HNRNPA2B1, HTT, PRPH, SNCAIP, MYH9, TGM3, YWHAB, GBP2, MYO5B, RBM45, ATXN8, MAPT, IAPP, LRRK2, PARK7, TMEM106B, LOC643387, FTL, SNAPIN, FIG4, BICD1,
ATXN1, SPG11, DYNC1H1, YWHAQ, TARDBP, GPR37, BACE1, KEAP1, RHOA, EGR1, NR4A2, SNCA, MYC, PANX1, TGM1, BSCL2, PQBP1, RAB14, SOD1, UBQLN1, MAP1LC3A, PLK2, PSEN1, TIA1, HDAC6,
GSN, NBR1, FMR1, UBQLN2, GRN, RAB11A, INA, GSK3B, PDIA5, PLAAT4, SEPTIN4, ELK1, ATXN7, FSHR, CYP4V2, PABPC1, NUB1, VCP, HSP90AB2P, XIAP, HNRNPA1, SIAH1, ST13, OPTN, TOR1A,
RAB8A, MSI1, PABPN1, PSMC4, STUB1, IMPDH2, NPC1, FUS, ARHGEF28, PPP1R1B, MT3, VAPB, MBNL1, SUMO1, TGM2, PRKN, RNF19A, HTRA2, SQSTM1, RPS6, BACE2, GBP1, RAB11FIP2, PFN1, C9orf72,
SIRT2, FTH1, APP
